methylseleninic acid reductase activity
Bos taurus, Gene Ontology annotations

Catalysis of the reaction: NADPH + H+ + CH3SeO2H = NADP+ + CH3SeOH + H2O.

Identifier: GO:0098626
Parent terms: is a oxidoreductase activity, acting on NAD(P)H
Aspect: molecular function
Evidence codes: IEA electronic annotation

Genes annotated directly (1):
- TXNRD1 (thioredoxin reductase 1): enables, IEA
